Disease: multiple synostoses syndrome 1
Species: Mus musculus
Database: Alliance of Genome Resources disease annotations
Description: A multiple synostoses syndrome is characterized by multiple joint fusions, usually commencing in the hands, conductive deafness, and characteristic facial features, including a broad, tubular-shaped nose and a thin upper vermilion and that has material basis in heterozygous mutation in the NOG gene on chromosome 17q22.
Identifier: DOID:0081317
Synonyms: DEAFNESS-SYMPHALANGISM SYNDROME OF HERRMANN; FACIOAUDIOSYMPHALANGISM SYNDROME; SYMPHALANGISM-BRACHYDACTYLY SYNDROME; SYNOSTOSES, MULTIPLE, WITH BRACHYDACTYLY; SYNS1; WL SYNDROME
Parent terms: is a brachydactyly; is a multiple synostoses syndrome; is a Distal Symphalangism; is a Deafness
Evidence codes: IEA electronic annotation

Associated genes (2):
- Gdf5 (growth differentiation factor 5): implicated via orthology, IEA based on GDF5 (Hsa)
- Nog (noggin): implicated via orthology, IEA based on NOG (Hsa)
